GO0008307 structural constituent of muscle
Mus musculus, miEAA, miRWalk GO mature

microRNAs (10):
mmu-miR-223-3p, mmu-miR-324-3p, mmu-miR-136-5p, mmu-miR-1a-3p, mmu-miR-17-5p, mmu-miR-340-5p, mmu-miR-24-3p, mmu-miR-149-5p, mmu-miR-30e-5p, mmu-let-7b-5p
